# ITRACONAZOLE

Organism: Homo sapiens
Source: Harmonizome dataset DGIdb Drug Targets 2026
Set type: drug
Association: protein-drug associations by data aggregation and curation
Measurement: association by data aggregation

A dioxolane that has formula C35H38Cl2N8O4. (Chemical Entities of Biological Interest Ontology, CHEBI_6076)

Genes (10):
HMGB1 NQO1 CYP3A5 IL2 AVPR2 ABCG2 HSP90AA1 KDR ABCB1 MAPT

Link: https://dgidb.org/results?searchType=drug&searchTerms=ITRACONAZOLE
